glycine N-benzoyltransferase activity
Macaca mulatta, Gene Ontology annotations

Catalysis of the reaction: benzoyl-CoA + glycine = N-benzoylglycine + CoA + H+.

Identifier: GO:0047962
Parent terms: is a acyltransferase activity, transferring groups other than amino-acyl groups
Aspect: molecular function
Evidence codes: IBA biological aspect of ancestor; IEA electronic annotation

Genes annotated directly (2):
- A0A5F7ZKX9: enables, IBA; IEA
- GLYAT (glycine-N-acyltransferase): enables, IEA; IBA
